Organism: Homo sapiens
Source: Harmonizome dataset GO Biological Process Annotations 2025
Set type: biological process
Association: gene-biological process associations from curated gene annotations
Measurement: association by literature curation

Genes (4):
DAND5 FBN1 LINC02762 CER1

Set: sequestering of BMP in extracellular matrix
Confining a bone morphogenetic protein (BMP) to the extracellular matrix (ECM), such that it is separated from other components of the signaling pathway, including its cell surface receptor. Bone morphogenetic proteins (BMPs) are secreted as homodimers, non-covalently associated with N-terminal pro-peptides, and are targeted to the extracellular matrix through interaction with matrix proteins. (Gene Ontology, GO_0035582)
Link: http://amigo.geneontology.org/amigo/term/GO:0035582
